Organism: Bos taurus
Source: Gene Ontology annotations
Aspect: molecular function
Evidence codes: IBA biological aspect of ancestor; IEA electronic annotation; ISS sequence or structural similarity

Genes annotated directly (1):
- NTAQ1 (N-terminal glutamine amidase 1): enables, IEA; ISS; IBA

GO term: protein-N-terminal glutamine amidohydrolase activity
Catalysis of the reaction: N-terminal L-glutaminyl-[protein] + H2O = N-terminal L-glutamyl-[protein] + NH4+. This reaction is the deamidation of an N-terminal glutamine residue of a protein.
Identifier: GO:0070773
Synonyms: NtQ-amidase activity
Parent terms: is a hydrolase activity, acting on carbon-nitrogen (but not peptide) bonds, in linear amides; is a catalytic activity, acting on a protein
